Congenital hernia of foramen of Bochdalek
Homo sapiens, DisGeNET, curated associations

UMLS: C0265700
Class: Congenital Abnormality

Associated genes (19):
- RHOA (ras homolog family member A): score 0.30; CTD; 1 papers
- CCN2 (cellular communication network factor 2): score 0.30; CTD; 2 papers
- DES (desmin): score 0.30; CTD; 1 papers
- EPO (erythropoietin): score 0.30; CTD; 1 papers
- FOXF1 (forkhead box F1): score 0.30; CTD; 1 papers
- FOXC2 (forkhead box C2): score 0.30; CTD; 1 papers
- GATA4 (GATA binding protein 4): score 0.30; CTD; 1 papers
- IGF1R (insulin like growth factor 1 receptor): score 0.30; CTD; 2 papers
- IGF2R (insulin like growth factor 2 receptor): score 0.30; CTD; 2 papers
- INSR (insulin receptor): score 0.30; CTD; 1 papers
- MYOD1 (myogenic differentiation 1): score 0.30; CTD; 1 papers
- PIM1 (Pim-1 proto-oncogene, serine/threonine kinase): score 0.30; CTD; 1 papers
- CCL2 (C-C motif chemokine ligand 2): score 0.30; CTD; 1 papers
- STAT3 (signal transducer and activator of transcription 3): score 0.30; CTD; 1 papers
- WNT11 (Wnt family member 11): score 0.30; CTD; 1 papers
- WT1 (WT1 transcription factor): score 0.30; CTD; 1 papers
- FGFRL1 (fibroblast growth factor receptor like 1): score 0.30; CTD; 1 papers
- KCNQ5 (potassium voltage-gated channel subfamily Q member 5): score 0.30; CTD; 1 papers
- FREM1 (FRAS1 related extracellular matrix 1): score 0.30; CTD; 2 papers
